# Conventional dendritic cell 1(cDC1), Skin, Squamous Cell Carcinoma

Organism: Homo sapiens
Source: CellMarker 2.0
Tissue: Skin
Condition: Squamous Cell Carcinoma

Marker genes (2):
- CD1C (CD1c molecule): experiment (PMID 32579974)
- CLEC10A (C-type lectin domain containing 10A): experiment (PMID 32579974)

Papers: Multimodal Analysis of Composition and Spatial Architecture in Human Squamous Cell Carcinoma. Cell 2020 (PMID 32579974)
